microRNA set: negative regulation of translation in response to stress (GO:0032055)
Species: Mus musculus
Database: miEAA, GO Annotations indirect mature

microRNAs (3):
- mmu-let-7b-5p
- mmu-miR-217-5p
- mmu-miR-876-5p
